Streptomyces caespitosus: curated Gene Ontology annotations
Source: UniProt-GOA
Evidence codes: ISS sequence or structural similarity

site-specific DNA-methyltransferase (cytosine-N4-specific) activity (molecular function, GO:0015667)
- scaIM (Type II methyltransferase M.ScaI): enables, ISS
